# GOBP_POSITIVE_REGULATION_OF_VACUOLE_ORGANIZATION

Organism: Homo sapiens
Source: MSigDB 2026.2.Hs, GO biological process

positive regulation of vacuole organization

Members (29):
ANXA2, ATG2A, ATM, BECN1, CHEK2, ELAPOR1, GABARAP, GRN, IRGM, LRSAM1, MCOLN1, MOAP1, PIP4K2A, PIP4K2B, PIP4K2C, PPP3CB, RAB3GAP1, RAB3GAP2, RALB, SH3GLB1, SNX18, SNX30, SNX4, SNX7, STING1,
TRIM32, USP33, WDR45, WIPI1

Exact source: GO:0044090
